Organism: Homo sapiens
Source: Gene Ontology annotations
Aspect: biological process
Evidence codes: IEA electronic annotation; ISS sequence or structural similarity

Genes annotated directly (2):
- AMH (anti-Mullerian hormone): involved in, IEA
- ZNF830 (zinc finger protein 830): involved in, ISS; IEA

GO term: preantral ovarian follicle growth
Increase in size of follicles surrounded by two or more layers of granulosa cells up to the onset of antrum formation.
Identifier: GO:0001546
Parent terms: is a ovulation cycle process; is a developmental growth; part of ovarian follicle development; part of multi-layer follicle stage
